# spina bifida

Organism: Caenorhabditis elegans
Source: Alliance of Genome Resources disease annotations
Evidence codes: IEA electronic annotation

A neural tube defect that is characterized by incomplete closing of the spine and membranes around the spinal cord during early development.

Associated genes (13):
- K07E3.4 (formate--tetrahydrofolate ligase): implicated via orthology, IEA based on MTHFD1 (Hsa)
- metr-1 (putative methionine synthase): implicated via orthology, IEA based on MTR (Hsa)
- exo-3 (DNA-(apurinic or apyrimidinic site) endonuclease;exodeoxyribonuclease III): implicated via orthology, IEA based on APEX1 (Hsa)
- ptc-1 (Protein patched homolog 1;SSD domain-containing protein): marker via orthology, IEA based on PTCH1 (Hsa)
- ptc-3 (Protein patched homolog 3): marker via orthology, IEA based on PTCH1 (Hsa)
- mthf-1 (putative methylenetetrahydrofolate reductase (NADPH)): implicated via orthology, IEA based on MTHFR (Hsa)
- ref-2 (Zinc finger transcription factor ref-2): implicated via orthology, IEA based on zic3 (Dre)
- swsn-6 (Actin-related protein 4): marker via orthology, IEA based on Actl6a (Rno), Actl6b (Rno)
- spat-3 (E3 ubiquitin-protein ligase RING2 homolog spat-3): marker via orthology, IEA based on Rnf2 (Rno)
- ztf-14 (C2H2-type domain-containing protein): implicated via orthology, IEA based on GLI2 (Hsa)
- mtrr-1 (Methionine synthase reductase): implicated via orthology, IEA based on MTRR (Hsa)
- rnt-1 (Runt-related transcription factor rnt-1): implicated via orthology, IEA based on Runx1 (Rno)
- tra-1 (Sex-determining transformer protein 1): implicated via orthology, IEA based on GLI2 (Hsa) | marker via orthology, IEA based on GLI1 (Hsa)

Further genes annotated to more specific terms (10):
fdgt-1, C35A11.4, zfp-2, mks-3, F53H8.3, lin-12, R09B5.11, F13B12.2, K08F9.1, vang-1

Identifier: DOID:0080016
Synonyms: cleft spine; open spine; rachischises; rachischisis; schistorrhachis; Spina Bifidas
Parent terms: is a neural tube defect
Child terms with annotated genes: myelomeningocele (6); meningocele (4)
